# epithalamus development (GO:0021538)

Organism: Danio rerio
Source: FishEnrichr library GO Biological Process GeneRIF
Set type: genes linked to the term through PubMed papers that mention both

Genes (9):
- 192346
- bsx (brain specific homeobox)
- dbx1b (developing brain homeobox 1b)
- gpr151 (G protein-coupled receptor 151)
- kctd12.1 (potassium channel tetramerization domain containing 12, tandem duplicate 1)
- kctd12.2 (potassium channel tetramerization domain containing 12, tandem duplicate 2)
- ulk2 (unc-51 like autophagy activating kinase 2)
- wls (Wnt ligand secretion mediator)
- wnt3 (wingless-type MMTV integration site family, member 3)
